Organism: Homo sapiens
Source: Gene Ontology annotations
Aspect: biological process
Evidence codes: IBA biological aspect of ancestor; IDA direct assay

Genes annotated directly (7):
- C4BPA (complement component 4 binding protein alpha): involved in, IDA PMID:22333221; IBA
- CR1 (complement C3b/C4b receptor 1 (Knops blood group)): involved in, IDA PMID:10531307; IDA PMID:6910481; IBA
- CR2 (complement C3d receptor 2): involved in, IBA
- CD46 (CD46 molecule): involved in, IBA
- C4BPB (complement component 4 binding protein beta): involved in, IDA PMID:22333221
- CR1L (complement C3b/C4b receptor 1 like): involved in, IBA
- SUSD4 (sushi domain containing 4): involved in, IDA PMID:23482636

GO term: negative regulation of complement activation, classical pathway
Any process that stops, prevents, or reduces the frequency, rate or extent of complement activation by the classical pathway.
Identifier: GO:0045959
Synonyms: down regulation of complement activation, classical pathway; down-regulation of complement activation, classical pathway; downregulation of complement activation, classical pathway; negative regulation of complement cascade, classical pathway
Parent terms: is a negative regulation of humoral immune response mediated by circulating immunoglobulin; is a regulation of complement activation, classical pathway; is a negative regulation of complement activation
Regulates: negatively regulates complement activation, classical pathway
